Organism: Homo sapiens
Source: DSigDB
Evidence: approved drug, PubChem bioassay activity

Targets (21):
- ATAD5 (ATPase family AAA domain containing 5): Potency 0.5802 uM; Potency 5.8024 uM
- ATXN2 (ataxin 2): Potency 19.9526 uM
- BLM (BLM RecQ like helicase): Potency 12.5893 uM
- CBX1 (chromobox 1): Potency 39.8107 uM
- DRD1 (dopamine receptor D1): Potency 2.9091 uM; Potency 11.2202 uM
- FEN1 (flap structure-specific endonuclease 1): Potency 26.6795 uM
- GNAI1 (G protein subunit alpha i1)
- HSP90AA1 (heat shock protein 90 alpha family class A member 1)
- HTT (huntingtin): Potency 0.631 uM
- KCNH2 (potassium voltage-gated channel subfamily H member 2): Potency 10.0 uM
- MAPT (microtubule associated protein tau): Potency 3.5481 uM
- MPHOSPH8 (M-phase phosphoprotein 8): Potency 28.1838 uM
- MTOR (mechanistic target of rapamycin kinase): Potency 0.414 uM; Potency 2.3281 uM
- POLB (DNA polymerase beta): Potency 14.1254 uM
- POLH (DNA polymerase eta): Potency 14.1254 uM
- POLI (DNA polymerase iota): Potency 7.9433 uM
- POLK (DNA polymerase kappa): Potency 7.9433 uM; Potency 26.6795 uM
- RGS12 (regulator of G protein signaling 12)
- THRB (thyroid hormone receptor beta): Potency 44.6684 uM
- USP1 (ubiquitin specific peptidase 1): Potency 39.8107 uM; Potency 50.1187 uM
- YWHAG (tyrosine 3-monooxygenase/tryptophan 5-monooxygenase activation protein gamma)

Compound: IDARUBICIN
